Keratinization
Homo sapiens, Human Protein Atlas

Genes (39):
- HRNR (hornerin)
- LORICRIN (loricrin cornified envelope precursor protein)
- LCE1D (late cornified envelope 1D)
- SPRR3 (small proline rich protein 3)
- LCE2A (late cornified envelope 2A)
- LCE3D (late cornified envelope 3D)
- TGM1 (transglutaminase 1)
- TGM3 (transglutaminase 3)
- LCE3E (late cornified envelope 3E)
- LCE2D (late cornified envelope 2D)
- SPRR2F (small proline rich protein 2F)
- EVPL (envoplakin)
- PPHLN1 (periphilin 1)
- SPRR2G (small proline rich protein 2G)
- LCE1F (late cornified envelope 1F)
- SPRR2D (small proline rich protein 2D)
- LCE7A (late cornified envelope 7A)
- TCHH (trichohyalin)
- LCE3C (late cornified envelope 3C)
- SPRR2B (small proline rich protein 2B)
- SPRR2E (small proline rich protein 2E)
- LCE2B (late cornified envelope 2B)
- LCE4A (late cornified envelope 4A)
- SPRR1A (small proline rich protein 1A)
- LCE3A (late cornified envelope 3A)
- CNFN (cornifelin)
- LCE1E (late cornified envelope 1E)
- LCE6A (late cornified envelope 6A)
- LCE1B (late cornified envelope 1B)
- SPRR4 (small proline rich protein 4)
- LCE1A (late cornified envelope 1A)
- LCE2C (late cornified envelope 2C)
- LCE1C (late cornified envelope 1C)
- KAZN (kazrin, periplakin interacting protein)
- LCE3B (late cornified envelope 3B)
- LCE5A (late cornified envelope 5A)
- SPRR1B (small proline rich protein 1B)
- IVL (involucrin)
- PPL (periplakin)
